Myeloid Dendritic cells, Immune_plus
Homo sapiens, ScType database

Tissue: Immune_plus

Expressed markers (25):
- ARSL (arylsulfatase L)
- CD1A (CD1a molecule)
- CD1C (CD1c molecule)
- CD200 (CD200 molecule)
- CD207 (CD207 molecule)
- CD40 (CD40 molecule)
- CD80 (CD80 molecule)
- CD83 (CD83 molecule)
- CD86 (CD86 molecule)
- CIMAP1C (ciliary microtubule associated protein 1C)
- CLEC10A (C-type lectin domain containing 10A)
- CLEC141
- CLEC4C (C-type lectin domain family 4 member C)
- CRIP3 (cysteine rich protein 3)
- CST3 (cystatin C)
- EBLN1 (endogenous Bornavirus like nucleoprotein 1)
- GPR31 (G protein-coupled receptor 31)
- HLA-DPA1 (major histocompatibility complex, class II, DP alpha 1)
- HLA-DPB1 (major histocompatibility complex, class II, DP beta 1)
- HLA-DQA1 (major histocompatibility complex, class II, DQ alpha 1)
- HLA-DR
- IL3RA (interleukin 3 receptor subunit alpha)
- ITGAX (integrin subunit alpha X)
- NRP1 (neuropilin 1)
- PRB2 (proline rich protein BstNI subfamily 2)
